# Brd4 (bromodomain containing 4) (part 5 of 5)

Organism: Mus musculus
Source: TFLink, small- and large-scale evidence

Targets, continued:
Ccdc90b, Hoxc5, Bmp8a, Armc8, Vps13a, Septin3, Hat1, Mrps9, Oas2, Plaat5, Angpt1, Haspin, Mx2, Psmb4, Gm43302, Ints9, Rap1b, Hmgcs2, Or9m1b, Exosc2, Grk5, Sanbr, Cavin2, Spsb4, Cdc42bpb,
D130052B06Rik, Stam2, Fos, Bbx, Tlx3, Akna, Rai1, Cep83, Dclre1b, Chst5, Tnnt3, Pdcd1lg2, Ptk7, Zkscan3, Medag, AK157302, Prkag3, Cenpq, Kyat3, Cd320, Cgas, Rspo2, Trbv12-1, Creb3l1, Pcbp2,
Arfip1, Abcb6, Ark2n, Pkdrej, Tmem273, Plin5, Rgs9bp, Fbl, Tacstd2, Ybx1, Zfp748, Med16, Med11, Erg, Traj13, Cluh, Il17d, Snrpe, Snrnp27, Metap2, Mpv17l2, Mtmr6, Gtf2ird2, Gm19426, Atp8b4,
Rsph3b, Hmgxb4, Rbm45, Nags, Psma5, Rab3gap1, Ugp2, Plppr1, Fgd2, AB124611, Shank2, Rprm, Rpl8, Snx14, Tax1bp3, Haus5, Hnrnpu, Qrfpr, Kctd15, Vrk2, Zfp189, Ormdl2, Slc9b1, Fank1, Rem2,
Snd1, Emp2, Nup133, Capzb, Skida1, Cntnap1, Tenm4, Tbc1d1, Ttc7, Aqp4, Ube2dnl1, Onecut2, Id4, Cadps2, Ccpg1, Zfp623, Opcml, Trim39, Tmem41a, Prrt1, Miox, Stab1, Usp8, Timm17a, Smarce1,
Kcnu1, Ttc38, Il9r, Ldah, Cd2bp2, Apoh, Cd24a, Gbp5, Tmem18, Ptprf, Tpp1, Ngly1, Grin2a, Aoc3, Npl, Trpt1, Tbc1d17, Dusp22, Rad23b, Ints3, Trip11, Ly6g2, Abraxas1, Exosc3, Psmd12,
Efcab14, Pcsk4, Leng1, Syn3, Odad1, Ano9, Or8g19, Snx30, Birc5, Drc7, Mtnap1, Fam25a, Cnga4, Sort1, Anks1b, Treml4, Slc25a22, Stk10, Spata6l, Gnai2, Creb3l2, Srpk2, Mlxip, Col1a1, Lgi4,
Pdxdc1, Edrf1, Naga, Cyp2c38, Eci1, Rrp15, Spin2c, Cnih2, Utp4, Grm8, Tatdn2, Ppp1r8, Morn3, Adam19, 5730596B20Rik, Ccny, Dctn6, Ercc8, Tmed2, Slc25a19, Cspg5, Gm5105, Chst1, Zfp622, Syt2,
Itga8, Mnat1, Tomm40l, Tanc2, Sord, Ccdc162, Snx11, Gdpd1, Or8b9, Ptgfr, Tmem238, Gsg1, Snca, Fam20c, Hyal1, Rhpn1, Nufip2, Mapkapk2, Zfp976, Gdf15, Nuf2, Rab22a, Lmcd1, Msh6, Hyou1,
Arl5a, Dhx8, Crct1, Cenpc1, Sptb, Wtip, Arhgef3, Cenpk, Cks2, Apoe, Ybey, Lag3, Msantd1, Gga3, Trim26, Nherf2, Tmprss13, Dnase1l3, Xrcc3, Ilrun, Qng1, Cimap1c, Pom121l2, B230307C23Rik, Ltc4s,
Zfp282, Ubtd2, Gabpb2, Irag1, Nudt17, Anxa1, Dsc2, Aaas, Ighv1-69, Ca2, Ciao2a, Spib, Trub1, Ooep, Grn, Ralgapa2, Fanca, Lig1, Stim2, Abcd1, Sgo1, Noazfp, Plch1, Serpina11, Slfn4,
Trim7, Rxfp1, Cartpt, Gipc1, Eloc, Man1a2, Cdk10, Plag1, A930003A15Rik, Faf1, Ipo5, Arhgef40, Sell, Atp13a5, Spink10, Sult2b1, Gpaa1, Btg2, Traf1, Pdp1, Ldlrad3, Lmo2, Lnx2, Klhl12, Chchd4,
Phrf1, Dusp2, Chmp2a, Cdh24, Ccdc39, Clk3, Akr7a5, Rpl39, Riok1, Vps72, Npepl1, Dusp6, Htra2, Emc2, Bmp1, Stard3nl, Scpppq1, Cd164, Elavl3, Zfp809, Akt1s1, Mettl21e, Edar, Itga4, Tpgs1,
Sdc1, Rpl10a, Svep1, Rnf7, Psmd4, Nlrp6, Tnp2, Nalcn, Dclre1a, Selenos, Lifr, Spink13, Taf4, Hlf, Tal2, Nfam1, Als2cl, Rbm41, Rnf24, Ppy, Ccdc202, Tspan13, Sh2d5, Chic1, Angpt2,
Gm5089, Tomm40, Ccn1, Zfp236, Rnf20, Atosb, Eif1, Arl15, Plxna2, Spaca7b, Ocln, Gm10644, Adgra2, Col22a1, Rac1, Cyp1b1, Rgs7, Phb2, Epg5, Trdj1, Myo1c, Ifitm2, Gm11115, Ext2, Retreg3,
Mrps34, Foxo6, Bst2, Adrb2, Zfp142, Ccdc149, Steap1, Casz1, Habp2, Vwa5b2, Fgf3, Dctn4, Or8u8, Ppp3cc, Adgrg1, Krtap3-2, Ccdc51, Pdha1, Pitpnb, Nit2, Calhm6, Sharpin, Wnt9a, Cryab, Pals1,
Spty2d1, Arap2, Cep164, Sgms2, Dclk3, Wdr31, Aph1c, Mras, Irx5, Cripto, Fam111a, Smpd5, Rnf151, Lrrc39, Stx11, Srxn1, Gm15737, Arhgef26, Kctd21, Ccz1, Slc31a1, Atraid, Exoc3l, Pick1, Btg1,
Ccdc47, Tcp11l2, Wrap73, Gm10309, Smu1, Ola1, Cbx8, Cd47, Alyref2, Egfr, Fbxo6, Enpp1, Trank1, Slc37a2, Cdkn1c, Uaca, Iqce, Mcee, Efna1, Cers4, Celf6, Zup1, Esrp1, Gm28053, Lhcgr,
Zbtb35, E4f1, Atp2b1, Slc39a9, Gtpbp6, Prkd1, Wscd1, Fhod1, Tesk1, Nsl1, Crppa, Helz, Chchd1, Serp2, Rrad, Fbxo24, Relch, Sec31b, Mtnd3, Spats2, Ankrd49, Plekhb1, Slc46a1, Cpne9, Ttl,
Gbp10, Cpa6, Nnat, Miga1, Bloc1s3, Tfap2e, Fam234a, Rp9, Fam149a, Igfals, Litafd, Scarf2, 2410137M14Rik, Adora1, Adamts10, Pcsk1, Sh3d19, Poln, Galk2, Kctd19, Isoc2b, Prss56, Ovol1, Slc9a8, Naip6,
Sart1, Tent5d, Csf1, Gabpa, Cttnbp2nl, Ints11, Cox10, Chrm5, Ppil2, Tada3, Nars1, Casc3, Prss50, Myrf, Ftsj3, Slc35f3, Mccc2, Tor1aip2, Sfpq, Plppr5, Srp68, Ppt2, Gm14410, Sesn1, Gm11116,
2210016L21Rik, Krt23, Tfcp2, Neu2, Fam163b, Eps15, Bcl7a, Tmem98, Idh1, Slc12a9, Zfp677, Mark3, Cypt3, Rdh7, Phospho2, Cmtm4, Polr2f, Kbtbd13, Ccdc61, Podn, Nrgn, Septin9, Cytip, Trbv13-2, Vps4a,
Crygb, Selplg, B3gnt8, Plekha3, Ttf1, Nkx6-2, H2bc22, Gng4, 9430015G10Rik, Prpf3, Myo15b, Midn, Etnk1, Ndufa6, Il20rb, Fbxw9, Fkbp1b, Qtrt1, Ttc14, Rpl23a, Aqp6, Wrn, Gm3411, Rps9, Chst3,
Pls3, Dnah9, Mpp1, Plekhg5, Rtp4, Qsox2, Creg1, Afg2a, Ugt1a1, Mphosph9, Slc44a5, Ccnt2, Lkaaear1, Ssc5d, Clic3, Pdcd10, Crtc3, Il7, Cx3cr1, Rtn4, Ddx50, Fbxo39, Cdk15, Acox2, Zfp787,
Pld3, Tbccd1, Cckbr, Polr1c, Vegfa, Mical3, Adam12, Ubn2, Krt4, Best1, Lrguk, Edf1, Armh1, Slc2a9, Nxph2, Coro7, Tango6, Med20, Cyb561a3, Mafk, Fam47e, Scp2, Rnase2b, Cutal, Plcg2,
Dip2c, Gtpbp1, Or2y11, Cyth3, Tbc1d10b, Kpna3, Tcte2, Fstl1, Mip, Inhbb, Slc26a1, Mpzl3, Arl11, Fkbp6, Bmpr1b, Dclk2, Nphp3, Tent5c, Frrs1l, Prmt8, Magix, Slc28a2, Hycc1, Ankzf1, Fbxo15,
Pcdhga9, Fscn1, Ciao3, 7530416G11Rik, Dbn1, Foxj2, Oas1h, Zfp112, Selenoo, Mxd1, Cdkn2c, Slc6a14, Rab10, Bola1, Slc38a8, Spata9, Skap2, Unc13c, Wdr7, Crls1, Mrpl44, D2hgdh, Chek1, Tgm4, Bcl2a1d,
Dhx40, Vasn, Ap3m2, Rgma, Otop1, Gjb1, Selenbp2, Zfp560, Slc6a17, Wsb1, Hs3st5, Slc35a1, Traj2, Cwc22, Dhps, Ltbp1, Tjp3, Zfp2, Sla, Fam50a, Myod1, Myl4, Tusc1, Loxhd1, Akr1b7,
Txk, Mrpl50, Mapk8ip2, Park7, Ski, Timm9, P2rx7, Acadl, Map1lc3b, Adamts3, Mmp12, Sult1d1, Gfod1, Mfsd8, Trbc1, Igtp, Peli3, Bcl2l2, Ubxn7, Armcx5, Cdk5, Cox16, Shroom1, Mospd1, Phldb1,
Slc13a3, Sohlh2, Nbdy, Tgfb1, Parm1, Ndufb5, Pfkl, Clock, Nmbr, Ptbp2, Zfp784, Tex261, Tmem50a, Baiap2l2, Dcdc2b, F2, Mb, Gm28372, Tnnt2, Ghr, Nat8f3, Rflnb, P2rx5, Prkag1, Il17b,
Tceanc2, Xab2, Tcp11, Ndrg1, Map3k20, Atp11c, L3hypdh, Mrgpra6, Or10aa1, Aldh8a1, Prob1, Tap1, Ccdc167, Rab5if, Map4k1, Atf3, Adcy3, Syngr2, Dnaja4, Cdsn, Traj52, Tro, Esrrb, Dnajc17, Sim1,
Cdadc1, Tmem140, Filip1l, Pla2g2e, Dgkd, Ado, Gm43720, Fem1c, Arhgap33, Cpeb1, Gbx2, Peg12, Olig1, Pxmp4, Rprd1a, Wdr55, Gm10203, Nup43, Spdl1, Itpka, Hnrnpk, Rnf212, Ifi35, Pin4, Nwd1,
Pigf, Caap1, Apobec3, Shank3, Marcks, Igkv8-21, Or52n2, Edc3, Usb1, Slc2a13, Ccr2, Fam124a, Smap2, Fancc, E030030I06Rik, Shfl, Nmu, Cd96, Abca1, Nr1i3, Pgm3, Cideb, Npy5r, Aldh1l2, Ackr3,
Nqo2, Lss, Lyrm7, Col12a1, Itgb5, Kifc2, Epha4, Spsb1, A530084C06Rik, Inip, Ints13, Ces1a, Arhgap24, Tmem126b, Ube2ql1, Prdm10, Chd9, Nop56, Hmox2, Timm21, Hsd17b10, Pcgf1, Xpot, Inpp4b, Ecsit,
Mro, Prkdc, Ccnb2, Gnb4, Tmem220, Shq1, Macroh2a1, Jmjd6, Tbc1d9b, Ctdsp2, Ints7, Rbm10, Ism1, Tmc1, Rnf152, Ptger1, Brinp3, Sdr39u1, Zyg11a, Gspt1, Nxnl2, Scamp3, Zfp988, Ric3, Dnase2a,
Ppp1r26, Scamp5, Ptgfrn, Trpm7, Slc1a5, Rc3h2, Psmc3, Fam50b, Gpr4, Ggps1, Psme2, Qdpr, Cracr2a, Rock2, Zfp1004, Extl3, Pafah2, Abl2, Nsdhl, Gab2, Tmt1b, Neu3, Fis1, R3hcc1l, Zap70,
Il4i1, Hmgxb3, Scd2, Pcsk9, Vwc2l, Degs2, Csrnp1, Hyi, Fgfr1, Trmt9b, Per3, Osgin1, Lrp12, Mims2, Mpdz, Eva1a, Ddx47, Zim1, Lrcol1, Mapk8, Nfkbid, Rreb1, Mob3c, Dus1l, Slc4a8,
Ahcyl2, Aftph, Uvssa, Sncg, Tph1, Ptpn4, Klf2, Gm136, Galt, Nrn1l, Enkur, Gm20715, Lrrn2, Ccnh, Asxl2, Naa35, Camk2g, Pcdhgb7, Nrbp2, Ccar2, Ankrd55, Slain1, Igfbp2, Adgrg6, Ift140,
Emc10, Cfb, Cdk2ap1, Nkapl, Klf13, Zswim9, Slc13a2, St8sia6, Tmem223, Ptchd1, Mei4, Rbis, Fgf1, Spink8, Kif21b, Lrrc36, Nebl, Nlrp10, Dkk4, Ppp2cb, Zzef1, Etfb, Fkbp8, Elovl1, Chst14,
Cdon, Haus3, Mepce, Pacrgl, Ldha, Srpk1, Gtf2b, Vstm2a, Dhrs7c, Tmeff1, Cdk19, Kcnj11, Grhl2, Grm2, Cr1l, Spmip11, 1700013G24Rik, Ap5z1, Fes, Acp4, Yy1, Nme1, Rmc1, Gpld1, Ppp1r37,
Parp6, Ilf3, Ndufaf4, Sdhaf2, Calhm3, B4galt7, Tmem185a, Astn1, Ccdc71, Prelid1, Sec22c, Asb15, Pitpnm2, Pcmt1, Ift20, Brms1l, Pglyrp1, Mvd, Rasip1, Folh1, Kras, Scmh1, Fndc8, Ybx3, Prdx2,
Mettl22, Slc26a5, Dnase2b, Tyms, Elob, E2f6, Chaf1a, Rnf138, Ccdc158, Mbtd1, Pf4, Rsph4a, Dnttip2, Prr15, Ghitm, Zfp51, Iglv3, Hgh1, Sdhd, Traj9, Rab25, B4galt5, Slpi, Tex10, Utp3,
Hdc, 4930550C14Rik, Cldn10, Arfgef3, Lypla2, Cdk7, Hdlbp, Spata22, Slc30a2, Tor1b, Zfp683, Smim33, Dnaaf3, Sycp2, Mrpl28, Tbc1d31, Avp, Pcdhga6, Card19, Thoc2, Cbr3, Tex12, Mphosph6, Rell1, Tab3,
Nelfa, Tmem240, Rnf227, Klk12, Ncoa7, Doc2a, Arf5, Ankrd44, Sms, Atp6v0e2, Stip1, Tprkb, Tgfbr3, Tm9sf1, Cfap161, Ifi203, Tagap, Kcna2, Rab11fip1, Sh2b1, Gsn, Eif2d, Gpn2, Klk1b11, Gxylt1,
Prdm15, Rad18, Rce1, Cdin1, Rraga, Lingo2, Ctbs, Pbld2, Atad5, Oxct1, Eftud2, Pnp2, Bmp2, Foxj3, Asb7, 9430069I07Rik, Sf3b2, C1qtnf3, Epo, Seh1l, Lyrm4, Klra3, Acot6, Slfn8, Yipf7,
Heatr1, Npw, Sla2, Arhgap20, Glcci1, Rab40b, Cyp2c23, Sf3b5, Slco4c1, Rnd2, Ftcd, Krr1, Spaca6, C1qtnf2, Acsm3, Tnn, Rrp7a, Foxn4, F13a1, Pura, Nkd1, Sntb2, Gtf3c5, Lrrc61, Thra,
2610042L04Rik, Ndufa2, Pik3c2g, Arhgef2, Dstyk, St6galnac4, Zfp770, Oxct2a, Ccdc137, Klb, Lonrf3, Or10ad1b, Klhl4, Htr1b, Ptf1a, Trap1a, Magt1, Snap23, Flot2, Cd55, Nlrc5, Ankrd24, Ntn5, Mlst8, Fth1,
Fam89a, Fam20a, Iqgap2, Pygm, Cldnd1, Ttc41, Pum2, B4gat1, Gnal, B4galnt1, Pja2, Haus1, Cadps, Cyp7b1, Slc22a4, Igkv8-30, Tmem269, Cda, S100a10, Krtap9-3, Babam2, Intu, Mdfi, Ncam1, Qrfprl,
Ngp, Enthd1, Mapk10, Arhgef28, Nfyc, Tek, Prx, Zc3h6, Qtgal, Pde12, Qser1, Tex101, Rnf146, Sfrp4, Zfp868, Gstt1, Tsen34, Crmp1, Helz2, Hsf2, Lcn2, Apba2, Ncoa1, Eif2ak1, App,
Scd1, Abca12, Rasl2-9, Pyroxd1, Eif4g2, Gm1043, Arhgef17, Pgm2, Clic4, Cyb5r2, Mical2, Sidt1, Saxo1, Ccdc73, Shld1, Pcdhac1, Dip2b, Gm17387, Dlg5, Slc17a2, Cox5b, Frmd6, Nbeal1, Csnk1d, Aqp3,
Actr1b, Trbj1-7, Zfp213, Syt5, Tfb2m, Rpn2, Mrpl42, Tmem267, Nufip1, Ect2l, Mastl, Soat2, Kat7, Kcnj10, Xkr8, Itgal, Cldn24, Ushbp1, Tnfrsf12a, Piwil2, Cpm, 1700003F12Rik, Rnf157, Pbk, Kcna4,
S100a8, Ccdc81, Dpy19l4, Siah1b, Mslnl, Golga5, Zfp994, Cass4, Gm11077, Myh14, Ifi44l, Mvb12a, Plb1, Ccdc28a, Cfhr1, Kcnh3, Pcnt, Pilrb1, Inpp5d, Or4c52, Cd164l2, Gli2, Agps, Lin7a, Gjc3,
Lats1, Ptch1, Msh3, Csmd3, Matr3, Fam120a, Pcdhgb1, Ly96, Rpap2, Mrps18c, Flt4, Vwf, Ccar1, Plpp5, Usp15, Arhgef1, Selenom, Golga3, Med24, Slc17a4, Itga6, Slc46a3, Stoml3, Krt17, Apela,
Spink14, Dpm1, Ntn3, Bud23, Ranbp6, Pts, Mkks, Frat1, Cfap77, Camk2a, Trp53i13, Gspt2, Ubxn2a, Wee1, Dlx3, Cobl, Acbd6, Pllp, Slc25a21, Fkbp15, Ska1, Spata13, Kcnb2, Abcb8, Ptk2b,
Ppp1r14b, Ftsj1, Mcm7, Pkd2l2, Gm9978, Lce1l, Upp2, Spin4, Stau1, Nxph4, Vtn, Mcm10, Jrk, Pdpk1, Hic2, Xtbd1, 6430548M08Rik, Pole, Ak1, Prph, Cdc42, Prkce, Ano8, Dab2ip, Ephb4,
Clcn5, H2-Q6, Med31, Rnf130, Klrk1, Pitx3, Ppa2, Elp2, Mst1, Chd1l, Ndufc2, Copz1, Csnk1g2, Atad3a, Slc72a1, Vamp5, Arx, Mnt, Nom1, Ppp2r3d, Ccdc127, Chodl, Bicdl1, Ttk, P3h2,
Tbck, Mllt6, Rbm4b, Zc3h3, Krtap9-5, Styxl1, Aktip, Psma3, Mtg2, Tm9sf3, Ifit3b, Med19, Pot1b, Mmp1a, Cox15, Cuedc2, Osgepl1, Polr3h, Cnep1r1, Esr1, Sft2d2, Fam193b, Nsmce3, Sp110, Tomm22,
Mettl15, Adk, Krcc1, Imp4, Septin11, Gtf2a2, Arglu1, Tuba1c, Hormad2, L1td1, Csrnp3, Grb2, Usp43, Mgst1, Parp12, Lman1, Slc26a11, Apobec1, Bahcc1, Clns1a, Cdyl, Ptov1, Cds1, Pfn1, Pym1,
Slc39a4, Zfp618, Psmc2, Ankrd39, Chrac1, Atp5pf, Treml2, Dock10, Igsf11, Camk1, Zfp369, Mmp28, Tmem178b, Rpl41, Slirp, Ap5b1, Gcat, Zcchc4, Sbk1, Canx, Trmt6, Mrtfb, Cxcl10, Ifrd1, Zmynd19,
Csnk1g3, Ccdc6, Pam, Tmem25, Fam209, Ift80, Rnf207, Gm5447, Kif26a, Grpr, Plin1, Ppp1r3e, Prr11, Fem1al, Fancd2os, Dagla, Gfra4, Uba3, Cox7a1, Mknk1, Ucp2, Trmu, Asns, Phf1, Notch3,
Il6ra, Ap3s1, Micall1, Rps25, Hsd17b14, Dnajb4, Ankle2, Trappc3, Gbf1, Kcnk5, Gdap2, Zdhhc6, Pgm2l1, Dnah1, Gm973, Exo1, Tapbpl, Zfp986, Mup2, Garin3, Sptlc1, Krtap12-20, Gimap1, Vmn1r45, Tecpr1,
Mrpl9, Prok1, Spmip7, Appbp2, Klra1, Rai2, Hs3st6, Traf3ip3, Uvrag, Ndufb9, Dyrk3, Tmem167b, Armc1, Armcx6, Lrmda, Haus2, Fndc10, Eno2, Adgrl1, Mafg, Gm17545, Crnkl1, Nr1i2, Metap1d, Hykk,
Rasal3, Epor, Rbks, Trbv31, Usp27x, Ap4s1, Pphln1, Rnf169, Stxbp3, Klhdc7a, Eny2, Rspo4, 4930558K02Rik, Creb3, Vipr2, Prr5l, Zfp696, Cep57l1, Pex10, Aven, Stxbp5, Zfp385b, Hapln1, Apoa4, Zmiz1,
Kcnk2, Eif1b, Gatad2a, Adamts14, Pigu, Pdss1, Ldb2, Gp9, Zfp428, Reep5, Rfng, Gm14569, Tsr3, Rbm24, Cd3g, Pgap2, Cirsr, Slc38a1, Bpnt2, Atg2a, Mrgpre, Eri1, Efcab8, Clec14a, Pdgfd,
Gpr39, Rgs2, Bdh1, Foxk1, Aldh1b1, Speer4a1, Csgalnact2, Clip1, Slc27a4, Cyp4f18, Atmin, Lins1, Cd5, Cdx2, Sh2d4b, Hsf4, Tmem59l, Pak4, Cgref1, Ambra1, Fstl5, Mis12, Wdr20, Rundc1, Mag,
Atp1a1, Gm9, Slc18a3, Mmadhc, Pop7, Adgb, Dusp11, Tmem168, Smim41, Mrps11, Prickle4, Ubxn6, Eeig2, Dtymk, Dzip3, Bco2, Rchy1, Rhbdf2, Vmn1r49, Mtch2, Gng11, 1700020A23Rik, Rps15a, Slc35f2, Clptm1l,
Slc12a6, Naa12, Myg1, Mrps10, Lrfn2, Mrgprg, Gxylt2, Ints12, Bri3bp, Uba52, Tagln2, Prc1, Adamts15, Ccdc171, Fam184b, Emc3, Srsf2, Tnfsf8, Hint3, Opn1sw, Grik4, Rusf1, Hacd2, Cntrl, Tnrc18,
Lap3, Exoc5, Rbm34, Rpl11, Zfp935, Pmp22, Ifnab, Gpatch3, Ism2, Gpr88, Elac1, Shisa4, Ccnf, Fam162a, Il2rb, Minpp1, Eif2s1, Peg10, Slitrk5, Tmem208, Sval2, Fndc4, Smg5, Nlrp1a, Hey2,
Tmem160, Cep43, Hcfc1r1, Tpx2, Spp1, Wdr95, Txndc17, Atg12, Pgbd1, Galnt14, Tcf12, Lgr5, Zfp606, Ip6k2, Tmem86a, Zfp637, Cdc27, Rrp12, Nfkbia, Tff1, Nono, Urod, Gm14214, Socs3, Akap17b,
Ctns, Epha2, Hes1, Ifnlr1, Micall2, Letm1, Pdilt, Dhx30, Tex48, Glipr2, Zng1, Cplx1, 1500011B03Rik, Rbm18, Ets1, Trmt10a, Dgkg, Wdr5b, Hmbox1, Polg2, Memo1, Limk2, Rufy2, Slc7a8, Med15,
Enah, Ugt1a6b, Arhgap44, Srsf10, Cystm1, Dcakd, Ptgr2, Acsf2, Nup58, Dpp9, Mink1, Styxl2, Smarca1, Tubgcp5, Ubald1, Fbf1, Lrp8, Prrx1, Kctd2, Gria3, Ces2g, Ddx39b, Chst15, Cyp4f14, Prkg2,
Bcl11b, Coro1b, Ldoc1, Amy1, Taf5l, Atp2c1, Drd1, Mnx1, Cldn20, Abra, Zfp512, Lrrc71, Trir, Gsc2, Ethe1, Rin2, Plac1, Gm4952, Map1a, Popdc2, Kifap3, Zbtb10, Btf3l4, Cisd3, Atxn10,
Duxf4, Rab11b, Crat, Podnl1, Jak2, Arhgap39, Colec11, Ccl5, Sirt1, Cdpf1, Nova1, Aox3, Ttc3, Nrip1, Cav1, Stx19, Dmp1, Pkdcc, Itpk1, Cars2, Tapbp, Gpr65, Prcc, Dlgap5, Zc3h4,
Eml6, Steap3, Plekhj1, Tubb5, Kif16b, Mier1, Tbk1, Ptpru, Galnt1, Jagn1, Ino80c, Vstm5, Nsrp1, Slc38a2, Tshz2, Lcn5, Smarcal1, Unc50, Mitf, Aard, Ube2e2, Poldip3, Aggf1, Gm27021, Gls2,
Glyat, Pxk, Adam9, 2610318N02Rik, Mmp15, Cdca8, Tbc1d25, 4930433I11Rik, Slc35b2, Golm2, Etv3, Tuba4a, Myl6, Serping1, Msx1, Rfc2, Plk1, Hsdl1, Plscr1, Zfp867, Cenps, Rps3a1, Camk2n1, Trim47, Lilrb4a,
Gtf2ird1, Ren1, Slc15a1, Acap3, Zfp37, Fap, Anapc16, Padi2, Ly6g5c, Zfp292, Rnf38, Tomm34, Ebna1bp2, Ngrn, Steap4, Rbm47, Icosl, A130051J06Rik, F11, Mapk1ip1, Pip5k1a, Siah1a, Metap1, Fbxl15, Maml1,
Clvs2, Hpgds, Glrx3, Gbp11, Gcm1, Hipk4, Hnrnph2, Cyp4a14, Crot, Krtcap2, Stard6, S1pr4, Ptchd1as, Cnot10, Aplp2, Rnase4, H2bc18, Klhl25, Nova2, Tnpo3, Tubg2, Gpr155, Birc3, Fbxw2, Pop5,
Ctps2, Relt, Tlr7, Cep128, Kdm5d, Zfp207, Sec31a, Arid3c, Gm20708, Furin, Cnr2, Pcgf3, Wdtc1, Agt, Naaa, Gli3, Pabpc1l, Tmprss7, Kif17, Mrpl2, Angpt4, Slc17a6, Agpat3, Qrich2, Thop1,
Psmd1, Rgmb, Immp1l, Necap1, Micos10, Map9, Sdccag8, Sh2b2, Apol6, Hmgcll1, Exoc6b, Chtop, Dmgdh, Spag6, Ano10, Vmn1r12, Tex54, Rnf139, Tbl3, Atp9b, Cfap52, Gatad1, Hk1, Hcfc2, Srrm3,
Acss2, Ung, Yju2, Plin4, Adgre1, Cenatac, Crocc, Zfand4, Inpp1, Lefty2, Fhip1a, Gm11939, Mtcl3, Znhit2, Gip, Lhb, Cryzl2, Tmx3, Atl3, Uprt, Rpl37, Ptpa, Ncbp2as2, Upk2, Grem2,
5730507C01Rik, Gm5148, Gucy1b1, Rrn3, Asnsd1, Tmem165, Crim1, Apbb3, Tep1, Irf2bpl, Rax, Trim52, Recql, Idh3b, Apoo, Lipt1, Hoxa1, Saal1, Fabp5, Zfp872, Arhgap42, Trbj2-1, Cnbd2, Zhx3, Ugt3a1,
Rad9a, Slc28a3, Ang5, Prm3, Kat14, Nolc1, Mdn1, Prdx3, Maged2, Higd1a, Asap3, B3galt4, Slc35e4, Phf11, Proser3, Exoc3, Fntb, Sil1, Vps51, Fam120b, Mup20, Hikeshi, Mtcp1, Dact3, Brd1,
Gng2, Becn1, Pdk3, Kcnab3, Acsf3, Gnl3, Mgst2, Kbtbd7, Septin2, Tbxa2r, Agrp, Sack1f, Bloc1s2, Speg, Btbd18, Ifitm1, 4930519G04Rik, Myof, Plcb3, Icam2, Glp1r, Slc23a1, Bcl7b, Col16a1, Cdk12,
Satb2, Tob1, Tspan4, Otud7b, Arhgef12, Polr2d, Per1, Blcap, Hoxb3, Tut7, Ncald, Kcns2, Sra1, Cep85, Tmem74b, Cav2, Cadm4, Prr15l, Kpna7, 4930596D02Rik, Crkl, Igkc, Fam163a, Nudt2, Cenpt,
Mecom, Cd3d, Tmem178, Atp6v1c1, Chrnd, Ston2, Myo1g, Atp13a3, Ptpn20, Tacc3, Btbd2, Optc, Zfp991, Calcoco1, Ube2s, Klhl23, Arsi, Tfdp1, Zfand3, Nrxn2, Pacs1, Ypel4, Ccl17, Kdm8, Ubr4,
Trim59, Arhgdib, Srsf1, Jmjd1c, Sec11a, Ces2h, Gars1, Fhdc1, Crisp2, Dusp4, Tspan18, Tmem109, Xirp1, Drc12, Kiss1r, Fmn1, H2-D1, Ovol2, Hoxb2, Gsdmd, Alkal1, A1cf, Cyp2d10, Or5m11b, Fbxl12,
Usp25, Rfesd, Gm20517, Usp28, Tm2d1, Chmp4c, Trbv2, Dusp14, Trim56, Pdlim4, Wdr73, Ndufs7, Ino80d, Zfp27, Cacna2d3, Npy, Slc18a1, Panx3, Zswim2, Rhebl1, Napsa, Sgip1, 8030474K03Rik, Colq, Ccm2l,
Mapk9, Gpatch2, Zfp114, Atp6v0a1, Zc2hc1a, Teddm2, Spta1, Grsf1, Ksr1, Cox6c, Mmachc, Srfbp1, Ift57, Fmnl3, Mmp9, Tmem62, Sf3a1, Cdh6, Fkbp3, Mrps27, Wap, Gm5444, Fmnl2, Usp39, Afg3l1,
Pcgf5, Prr23a2, Cygb, Srd5a2, Pi4ka, Mtmr1, Sulf2, Lrrk2, Capn1, Clba1, Lemd1, Il12a, Morc4, Shisa9, Cyb5r1, Dgki, Cacnb2, Pdgfra, Pfdn6, Rarg, Rassf2, Swt1, Ivns1abp, Sirpb1c, Slfn9,
Ddhd1, Basp1, Tmem17, Coch, Prl2c2, Unc119b, Mllt11, Sgk1, Rnf19a, Ndufs1, 1810049J17Rik, Slc39a6, Neurod4, St7l, Il18r1, Psma7, Hormad1, Smad2, Dipk1a, Xpo6, Ogfod3, 4921504E06Rik, Zfp235, Mtmr2, Cited4,
Slc26a9, Ripk4, Abracl, Lhfpl2, Tsga10, Slc48a1, 5730522E02Rik, Ppil1, Gpr35, Zfp316, Ficd, Rnf186, Nek3, Bpi, Cdca5, Aurkaip1, Bin3, Nanp, Tceal7, Myo9b, Pinlyp, Susd1, Slc44a4, Skint11, Dnah17,
H2-T5, Wwc2, Rab15, Letm2, Retn, Hspa8, Dner, Zfp810, Dnah2, Kdm7a, G6pc1, Cdc42ep5, Cnn1, Slc39a1, Ywhag, Gm38392, Galntl5, Cdk5rap1, Ctsg, 4930556J24Rik, Mst1r, Sult1a1, Ifi47, Eef2k, Tank,
Brap, Zdhhc9, Gapdh, Blmh, Zfp940, Scimp, Pira13, H2-Q4, Nfkbiz, Mbp, Ptpn12, Cpsf3, Ensa, Dhx38, Sav1, Pde3b, Serpinb8, Saxo5, Syt3, Mex3d, S100pbp, Wdr89, Bag6, A930002H24Rik, Ero1b,
Epha1, Glyatl3, Ssb, Cybrd1, Rbbp7, Armh3, Ahnak2, Tmem221, Sema4b, Apoa5, Aspscr1, Jpt1, Spon2, Sema3f, Tec, Dhrs1, Slc23a4, Paf1, Lrrc9, Eogt, Ankrd29, Ncoa4, Suclg2, Kif13a, Gria2,
Mroh6, Rnf216, Slc39a13, Il6st, S100a6, Stk39, Casr, Myadml2, Sox18, Atg16l1, Papss2, Ddc, Idh2, Nadk, Gnb2, Dnajb5, Arsa, Ugt1a5, Pcdhb14, Frg1, Cyp3a25, Agpat2, Nrxn1, Cd6, Ctdsp1,
Cyp7a1, Ms4a4b, Dand5, Casp2, Rims4, C730034F03Rik, Dot1l, Bicc1, Arhgap26, Bnc2, Igsf10, Rfxap, Ypel1, Nudt4, Gm28042, Trim41, Cacnb3, Kyat1, Thoc6, Erg28, Cdan1, Or2ag2b, Fam53b, Idnk, Nicn1,
Coasy, Nalf2, Tmed3, Mllt3, Vps13c, Casp9, Mrps7, Ptpn22, Cfap44, Trav17, Mapk1, Ak8, Serpina3f, Nxt1, Zfp957, Mrpl58, Exd2, Pde7a, Zfp296, Plaa, Dapl1, Diras2, Slc36a1, Nfic, Tlcd1,
Rhov, Coq6, Nmd3, Rpl9, Sri, Six1, Pla2g5, Akirin2, Iscu, Gfi1b, Cdk9, Klra4, Pramel7, Ogdhl, Suco, Fhod3, Lonrf2, Pard6a, Drc8, Marchf1, Avil, Caprin1, Tspyl3, Ccdc77, Scamp2,
Med26, Gm8369, Rimkla, Ccr3, Popdc1, Ppm1e, Nlrp9b, Plbd1, Chaf1b, Camta2, Pfdn2, Btd, Sympk, Wwtr1, Nphs2, Fxr2, Zcchc2, Neurod1, H2-T25, Esrra, Slc22a20, Trim13, Polr2h, A630076J17Rik, Ppip5k2,
Nxpe3, Ttll10, Fgfr3, Gstm6, Fpgs, Syt7, H2ac11, Fbxo27, Clca2, Gpc6, Tigit, 4930507D05Rik, Ppm1b, Thrb, Naip2, Il1r2, Cebpg, Actr1a, Fmo1, Ptdss2, Rabl3, Ankrd35, Brme1, Golga1, Atg9a,
Aplp1, Gm26566, Tnfaip8l1, Slc16a3, Huwe1, Uts2r, Hsp90b1, Ankhd1, Akr1cl, Fam174b, Zfp975, Gls, Cd9, Cfap126, Lyzl6, Begain, Dysf, Brdt, Emc7, Anxa2, Bmpr1a, Cxxc1, Ldlrad2, Btn2a2, Hoxa10,
Ctnnbip1, Gm2237, Gbp7, Lima1, Tmem175, Lingo3, Cep162, Ihh, Cyp2a5, Mthfd1l, Spaar, Dnajc22, Marco, Idh3a, Melk, Sgpl1, Cd300c2, Prdx1, Hsd17b4, Bbs7, Pycr2, Washc5, Lrrc63, Rpp40, Bri3,
Tm4sf4, Pou2af1, Kptn, Phactr3, Lrrc57, Cnot3, Or4d10c, Tmpo, Meikin, Clec2h, Frmd3, Ankrd52, Tpm4, Dll1, Josd1, H60c, Gm10447, Pcyt1a, Carm1, Ca9, Msln, Sorcs3, Cend1, Cage1, Setd2,
Itgam, Disp2, Trav16n, Mtpap, Bhlhb9, Adarb1, Surf6, Egln1, Galk1, Slc41a3, Nphp4, Ugt1a6a, Mrgprd, Fam131c, Cldn9, Zfp963, Pou5f1, Adcy9, Capn7, Zfp729a, Csnk2a2, Recql5, Or5v1, Abca9, Npffr2,
Zfp229, Scube1, Cd300lf, Gucy1a2, Tnnt1, Il1rapl1, Lsm1, Albfm1, Cdh26, Nrip2, Mkx, Tbc1d21, Sult2a4, Cnpy4, Nudt14, Stfa2l1, Cdk20, Tmem86b, Ubl5, Mllt1, Lmo7, Ncapg, Thbs1, Snrpc, Lmna,
Tlr12, Eif5a, Crb2, Cmbl, Mettl21a, Trpv1, Nup88, Nhlrc4, Plekha6, Kat6b, Selp, Scn4b, Hnrnpul2, Ankrd61, Polh, Shisa7, Ehd2, Rpe, Prkcg, Pigr, C3, Trim5, Nanog, Syt1, Jazf1,
Prss8, Nol3, Mtor, Tmem59, 9130230L23Rik, Ampd1, Rbp4, Perp, Adck5, Hmx1, Tmem132e, Rem1, Ash1l, Cdk11b, Ddx6, Galnt16, Mstn, Cxcl1, Tlk2, Klra2, Tmbim1, Dync1li2, Ube2t, Mettl14, Dtnb,
Scn7a, Tcap, Klhl26, Trim36, Mcm8, Nedd4, Gm14443, Usp40, Dbndd2, Gm44501, Muc19, Ten1, Wnt7a, Gm28036, Gtf3c1, Tmem255a, Ap1m1, Traj46, Atp5pb, Cyp4f17, Mfap2, Fndc7, Clcn1, Gdf7, Ghrh,
Ces2c, Rtn2, Lix1l, Arhgap17, Cdkl5, Tm6sf2, Klk1b22, Slit3, Usp16, Nif3l1, Tacr2, Ubac1, Rps27a, Cfap74, Sec14l1, Klre1, Ncdn, Chrna3, Rassf1, Dpf2, Neil1, Myh11, Gpx7, Kif24, Krt86,
Serpina1a, Ssna1, Gsta4, Bphl, Zfp367, Klhl42, Phf19, Vps29, Dnaaf19, Serpinf1, Mixl1, Cep152, Meig1, Ifi206, Clgn, Col19a1, Sncaip, Ggt5, Spaca9, Chtf18, Asb14, Trbj1-1, Ppp1r3f, Pemt, Slc13a1,
Plekha8, Or5a3, Lrrc42, Dido1, Zbtb32, Eipr1, Gmds, Smco1, Cftr, Mvb12b, Pnpla6, Trp53i11, Slc2a8, Hpcal1, Ankfn1, Hapln2, Cand2, Desi1, Axdnd1, Glis3, Tcirg1, AU041133, Pde8b, Pam16, Dcdc2a,
Mcrip2, Rapgef4, Trim12c, Rap2c, Ufd1, Dhcr24, Dram2, Rasgrf1, Trappc11, Pde4a, Ttll6, Sbspon, Nifk, Clasp2, Ntf3, Myzap, Atl1, Nkx2-6, Stard9, Camta1, Slamf7, Sds, Tox4, Ahcyl1, Slc25a23,
Plcd4, Tcf25, Ccr10, Grpel2, Cpsf4l, Bid, Iqsec2, Col4a1, Aimp2, Sel1l, Zfp518b, Slc12a5, Afdn, Zfp639, Neurog1, Rcvrn, Setdb2, Napg, Hfe, Txlnb, Gns, Ptbp1, Prag1, Fabp7, Pik3cg,
Gramd2b, Ttll13, Stk11, Adgrf3, Gprasp2, Iqgap3, Cdkn1b, Foxq1, Gja1, Pigv, Ccdc122, Cds2, Galnt4, Synrg, Fam221b, Hspa1l, Zfp874b, Prdm5, Ppic, Tmod4, Cd4, Llgl1, Actr8, Wdr1, Pelp1,
Ttll9, Fbxl18, St6galnac2, Csrp3, Mrpl47, Nectin1, Aqp7, Abat, P4hb, Or55b3, Gpr135, Stard8, Kdelr2, Atp13a4, Ralb, Ahsa1, Poglut1, Tex14, Prcp, Cyb561, Draxin, Mrps23, Rsbn1l, Cfap144, Gm20604,
Arhgdia, Chi3l1, Tmem135, Ssu2, Mdfic, Tmem270, Eaf2, Rbmxl2, Spats1, Ddx24, Itih2, Atp6v0d2, Clec4b1, Enpp2, Zbp1, Efr3b, Hsd17b13, Tmem181a, Itga11, Phxr4, Sult1b1, Mypn, Entpd6, Slc4a1, Ube2q2,
Gm6658, Tnfsfm13, Ano7, Prss41, Zfp536, Scyl1, Gtf2h1, Adprs, Dok7, Prtn3, Adgrd1, Gm21992, Zer1, Ankrd46, Cdk5r2, Apba3, Gm9758, Lipt2, Whrn, Atad2b, Gnmt, Ndufb4, Traj30, Kiss1, Chrna7,
Plekha1, Rfx3, Fancf, Ccdc32, Il11, Sema4a, Krtcap3, Ttc29, Tyw3, Grip2, Dync1i2, Tex11, Gen1, Myo1e, Gm2a, Pcdhgb4, Eras, Utp23, Npc1, Wdr45b, Nrap, Nav1, Glis2, Tmem198, Sumo1,
C1ql2, Nucleolin, Dnah10, Skil, Svop, Tbc1d4, Atg4b, Fam131a, Igll1, Ppp3ca, Tbc1d32, Arl2, Ehhadh, Mapk14, Lama2, Gm5464, Msi2, Rasl10b, Thap7, Ccl12, Panx1, Riok2, Clcn3, Ube2d2a, Ptpn21,
Eif2b2, F8a, Rbpms, Cstf3, Ivd, Tlcd3b, Ranbp17, Kremen2, Sh2d1a, Kank2, Pacsin3, Efr3a, Elfn2, Slfn5, Gm10277, Gadd45g, Pou3f1, Gm10754, Rerg, Pepf, Zfp541, Trpc3, Tmem53, Harbi1, Gm9776,
Stmnd1, H2bc12, Tmem248, Ndfip2, Lancl2, Faim2, Irx1, Ppp1r13b, Pdcd4, Igkj5, Or5m9, Ipo9, Tradd, Cys1, Dennd5a, Pstpip2, Vasp, Slc25a33, Vwce, Zfp341, Cstb, Limk1, Aifm1, Apeh, Gata3,
Atf7, Rbm12b2, Mcmdc2, Cdc42bpg, 4833439L19Rik, Rad1, Plekho1, Sct, Olig3, Rdx, Tlk1, Mbl1, Aldoa, Caps2, St18, Tmem198b, Mtco1, Plxnd1, Zfp3, Cpeb3, Scaf4, Hoxb5, Prdx5, Ulbp1, Zmym3,
Robo2, Cdc123, Stra6l, Esco2, Hoxd4, Pspc1, Pak3, Snrnp40, Eme2, Kbtbd8, Ifna16, Nrxn3, Zdhhc19, Gbp9, Rtbdn, Junb, Pcdhb19, Dync1i1, Pcdhb16, Sox11, Ms4a5, Ccdc134, Xndc1, Nppc, Tsr1,
Pcsk2, Clec2l, Hoxd10, Cstdc4, Vsnl1, Nf2, Nr2c2, Ago1, Fignl1, Hivep1, Prkag2, Irak1, Dmc1, Spata32, Tiam1, Aldh4a1, Fcho1, Slc6a21, Sdha, Aqp1, Gprc5c, Nbea, Chmp1a, Npcd, Zfyve26,
Fbxo16, Ppp1r35, Hspb7, Atoh1, Cyb5r3, Xpnpep1, Gclm, Zbtb7a, Myo3a, Sfxn5, Cd3e, Lrp11, Ankrd50, Polr1a, Acaa1b, 2610021A01Rik, Wbp2nl, Ctse, Islr2, Ap1ar, Arv1, Pitx1, Leprot, Zdhhc14, Trnau1ap,
Ctr9, Uck2, Usp9x, Rxrb, Lrrc4, Taar7f, Zfp971, Smtnl1, Lox, Mreg, Rsrp1, Epm2aip1, Rasa3, Ckap5, Ssu72, Nkx2-2, Baz1b, Itpa, Cacnb4, Ppih, Add2, Oma1, Sugct, Mog, Dynlt2b,
Ssc4d, Plaat3, Krt7, Nlrp3, Cabp2, Prlr, Vwa2, Sapcd1, Golm1, Kbtbd6, Nup155, Ca7, Spata2, Tk1, Rnf43, Or8j3, Osbpl8, Rgs4, Aff2, Wdr54, Itgb1bp2, Pla1a, Carmil3, Stac3, Btnl10,
Ppp4r3a, Dtwd2, Acss3, Mrps30, Csf3, Rbm20, Ptpn11, BC024978, Alyref, Map3k1, Plek, Bcs1l, Lrsam1, Mxra7, Adgrg2, Galnt9, Thnsl1, Tpgs2, Ifi205, Ccdc13, Spata33, Slc7a11, Bcar1, Abcc4, Cbr2,
Traj7, Calm2, Arf1, Ttc39a, Wiz, Fuz, Ubap1, Traj15, Pdgfb, Pou4f2, Naa30, Wdr11, Wdr90, Cip2a, Hectd1, Tmem68, Tmem169, Gmfg, Atp6v1e1, Isl2, H2ac23, Dbf4, Nipal2, Cfap184, Sh3bp5,
Hoxb8, Smn1, Rnf215, Lrrc2, Gm8108, Ubxn11, Pcm1, Arrdc3, Kdg4, Trav12-2, Timp1, Ptrhd1, Zdhhc5, Zfp105, Ccr4, Arl4d, Mefv, Lcor, Ighv1-58, Pstk, Xpo7, Gstz1, Kcnd1, Serinc5, Ppp1cb,
Ezr, Brd10, Fbxl13, Ggcx, Dgkz, Metrn, Mier2, Vps35l, Smc3, Zdhhc1, Cpa3, Nphs1, Gtf2f1, Rps8, Taf1, Cox5a, Zc3hc1, Mcph1, St6gal1, Hsbp1, Smyd5, Herc6, Wasf1, Clybl, Dnajc15,
Ikbkb, Hoxc9, Ing1, Dimt1, Ctsw, Ccdc74a, Rnf135, Tbcd, Kremen1, Lrrtm1, Loxl1, Tubgcp3, Baiap2, Sirt7, Ttll5, Ctc1, Pik3cb, Abo, Trhde, Mroh7, Sepsecs, Rps6ka6, Zfp692
